OR7G1 (Homo sapiens): relations recorded in curated interaction databases

OR7G1 interacts with NEK4 (IntAct/BioGRID) [PMID 25798074].